Organism: Homo sapiens
Source: Harmonizome dataset GeneSigDB Published Gene Signatures
Set type: PubMedID
Association: gene-PubMedID associations by PubMedID of publication reporting gene signature
Measurement: association by data aggregation

Genes (24):
- AREG (amphiregulin)
- CACNB2 (calcium voltage-gated channel auxiliary subunit beta 2)
- CARD14 (caspase recruitment domain family member 14)
- CGB3 (chorionic gonadotropin subunit beta 3)
- CTH (cystathionine gamma-lyase)
- CXCL2 (C-X-C motif chemokine ligand 2)
- GADD45B (growth arrest and DNA damage inducible beta)
- GEM (GTP binding protein overexpressed in skeletal muscle)
- GPR161 (G protein-coupled receptor 161)
- GPR183 (G protein-coupled receptor 183)
- HAS2 (hyaluronan synthase 2)
- ID2 (inhibitor of DNA binding 2)
- KLF4 (KLF transcription factor 4)
- KRT17 (keratin 17)
- KRT34 (keratin 34)
- MAFF (MAF bZIP transcription factor F)
- MMP10 (matrix metallopeptidase 10)
- NR4A2 (nuclear receptor subfamily 4 group A member 2)
- NR4A3 (nuclear receptor subfamily 4 group A member 3)
- PCK1 (phosphoenolpyruvate carboxykinase 1)
- PIGA (phosphatidylinositol glycan anchor biosynthesis class A)
- PTN (pleiotrophin)
- RYR2 (ryanodine receptor 2)
- THBS1 (thrombospondin 1)

Set: 16103063-Table1
Study: PMID:16103063
Link: http://genesigdb.org/genesigdb/signaturedetail.jsp?signatureId=16103063-Table1
